lipophagy
Aspergillus nidulans FGSC A4, Gene Ontology annotations

The selective degradation of lipid droplets by macroautophagy.

Identifier: GO:0061724
Parent terms: is a macroautophagy
Aspect: biological process
Evidence codes: IEA electronic annotation

Genes annotated directly (1):
- vac8 (protein anchor VAC8): involved in, IEA
